BIOCARTA_NOTCH_PATHWAY
Homo sapiens, MSigDB 2026.2.Hs, BioCarta pathways

Proteolysis and Signaling Pathway of Notch

Members (6):
- ADAM17 (ADAM metallopeptidase domain 17)
- RBPJ (recombination signal binding protein for immunoglobulin kappa J region)
- FURIN (furin, paired basic amino acid cleaving enzyme)
- NOTCH1 (notch receptor 1)
- DLL1 (delta like canonical Notch ligand 1)
- PSEN1 (presenilin 1)
